KIF5A (Homo sapiens): relations recorded in curated interaction databases

KIF5A interacts with ANAPC2 (BioGRID) [PMID 34079125]; ANKRD27 (IntAct) [PMID 22705394]; BACH1 (IntAct) [PMID 35914814]; BMI1 (IntAct) [PMID 34316702]; BMP1 (IntAct/BioGRID) [PMID 28514442, 33961781]; BRK1 (BioGRID) [PMID 33961781]; CCDC14 (BioGRID) [PMID 34079125]; CEBPG (BioGRID) [PMID 33961781]; CEP135 (IntAct) [PMID 35709258]; CHRNA9 (IntAct/BioGRID) [PMID 26186194, 28514442, 33961781]; COG6 (IntAct/BioGRID) [PMID 28514442, 33961781]; CREBBP (BioGRID) [PMID 32238831]; DDX39A (BioGRID) [PMID 32393512]; DSCAM (IntAct) [PMID 35914814]; DTNB (BioGRID/HPRD) [PMID 14600269]; DTNBP1 (IntAct/BioGRID) [PMID 26186194, 28514442, 33961781]; DUSP23 (BioGRID) [PMID 28675297]; DYNLL1 (BioGRID) [PMID 33961781]; DYNLL2 (BioGRID) [PMID 33961781]; ESR2 (IntAct) [PMID 25604459]; EXOC1 (IntAct/BioGRID) [PMID 17043677, 28514442, 31413325, 33961781]; FHIP1A (IntAct/BioGRID) [PMID 34882091]; FHIP2B (IntAct) [PMID 34882091]; FMR1 (IntAct) [PMID 31413325]; HEXIM1 (BioGRID) [PMID 29845934].
KIF5A interacts with INSR (BioGRID) [PMID 25687571]; INSYN1 (BioGRID) [PMID 33961781]; ITSN1 (IntAct/BioGRID/HPRD) [PMID 16169070, 35914814]; JUN (IntAct) [PMID 25609649]; KCNE3 (IntAct/BioGRID) [PMID 21900206]; KIF11 (BioGRID) [PMID 22939629]; KIF5B (BioGRID/HPRD) [PMID 9624122, 10964943, 35271311]; KIF5C (HPRD) [PMID 10964943]; KLC1 (IntAct/BioGRID/HPRD) [PMID 9624122, 10491391, 22939629, 26344197, 28514442, 33961781 and 1 more]; KLC2 (BioGRID/HPRD) [PMID 9624122, 10491391, 22939629, 35271311]; KLC3 (BioGRID/HPRD) [PMID 9624122, 10491391, 33961781]; KLC4 (BioGRID) [PMID 22939629, 26344197]; KRT37 (BioGRID) [PMID 33961781]; KRT38 (BioGRID) [PMID 33961781]; KXD1 (BioGRID) [PMID 33961781]; LMNA (IntAct/BioGRID) [PMID 30021884]; MAGEA3 (BioGRID) [PMID 31267705]; MAP4K4 (IntAct/BioGRID) [PMID 20936779]; MAPK10 (BioGRID) [PMID 19525941]; MAPT (IntAct) [PMID 32812023]; MDM2 (IntAct) [PMID 20195357]; MED4 (IntAct/BioGRID) [PMID 25281560]; METTL14 (BioGRID) [PMID 36597993]; MYCL (IntAct/BioGRID) [PMID 28514442, 33961781]; NCOA2 (HPRD) [PMID 11986669].
KIF5A interacts with NDEL1 (BioGRID) [PMID 30217970]; NPEPPS (BioGRID) [PMID 33961781]; NRIP1 (IntAct) [PMID 35914814]; NUP62 (BioGRID) [PMID 33961781]; NUP62CL (BioGRID) [PMID 33961781]; PCBD1 (IntAct) [PMID 20195357]; PIN1 (IntAct/BioGRID) [PMID 21900206]; RABEP2 (BioGRID) [PMID 33961781]; RAPGEF2 (IntAct/BioGRID) [PMID 20936779]; RXRB (IntAct) [PMID 20195357]; S100A2 (BioGRID) [PMID 33961781]; SLCO1A2 (BioGRID) [PMID 28514442, 33961781]; SMN1 (IntAct/BioGRID) [PMID 21900206]; SMN2 (IntAct/BioGRID) [PMID 21900206]; SPSB4 (BioGRID) [PMID 33961781]; STAU1 (BioGRID) [PMID 15303970]; SYCE1 (BioGRID) [PMID 33961781]; SYNE4 (IntAct/BioGRID) [PMID 26186194, 28514442, 33961781]; TK1 (IntAct/BioGRID) [PMID 21900206]; TP53BP2 (IntAct/BioGRID/HPRD) [PMID 16169070]; TRAF3IP1 (IntAct) [PMID 17043677, 31413325]; TRAK1 (IntAct/BioGRID) [PMID 24161670, 33961781]; TRAK2 (IntAct/BioGRID) [PMID 26186194, 28514442, 33961781]; TRIM26 (HPRD) [PMID 9624122]; TRIM55 (IntAct/BioGRID) [PMID 31391242].
KIF5A interacts with TRIM63 (BioGRID) [PMID 31391242]; TRIM67 (BioGRID) [PMID 36215168]; TRIP6 (IntAct/BioGRID) [PMID 26186194, 28514442, 33961781]; TSC1 (IntAct/BioGRID) [PMID 21653829]; TSG101 (BioGRID) [PMID 15256501]; VPS26B (IntAct/BioGRID) [PMID 26496610]; WHAMMP3 (BioGRID) [PMID 33961781]; YAP1 (BioGRID) [PMID 11278422]; YWHAB (IntAct/BioGRID) [PMID 28514442, 33961781, 35271311]; YWHAE (BioGRID) [PMID 35271311]; YWHAG (IntAct/BioGRID) [PMID 28514442, 33961781, 35271311]; YWHAH (IntAct/BioGRID) [PMID 28514442, 33961781, 35271311]; YWHAQ (IntAct/BioGRID) [PMID 28514442, 33961781]; YWHAZ (IntAct/BioGRID) [PMID 28514442, 33961781, 35271311].
KIF5A is in a complex with RAB11B (CORUM) [PMID 21976701]; ZFYVE27 (CORUM) [PMID 21976701].